Gene list: Mesoaxial Polydactyly
Species: Homo sapiens
Database: Harmonizome dataset DisGeNET Gene-Disease Associations
Description: The presence of a supernumerary finger or toe (not a thumb or hallux) involving the third or fourth metacarpal/tarsal with associated osseous syndactyly. (Human Phenotype Ontology, HP_0100260)
Link: https://www.disgenet.org/browser/0/1/0/C1848595
Set type: disease
Association: gene-disease associations curated from genetic association studies
Measurement: genetic association by data aggregation from genome-wide association and other genetic association studies

Genes (9):
TCTN3, OFD1, TMEM216, FAM149B1, CPLANE1, KIAA0753, LZTFL1, PDE6D, KIF7
